negative regulation of interleukin-4 production
Macaca mulatta, Gene Ontology annotations

Any process that stops, prevents, or reduces the frequency, rate, or extent of interleukin-4 production.

Identifier: GO:0032713
Synonyms: down regulation of interleukin-4 production; down-regulation of interleukin-4 production; downregulation of interleukin-4 production; negative regulation of IL-4 production
Parent terms: is a negative regulation of cytokine production; is a regulation of interleukin-4 production
Regulates: negatively regulates interleukin-4 production
Aspect: biological process
Evidence codes: IEA electronic annotation

Genes annotated directly (3):
- FOXP3 (forkhead box P3): involved in, IEA
- LEF1 (lymphoid enhancer binding factor 1): involved in, IEA
- ZFPM1 (zinc finger protein, FOG family member 1): involved in, IEA
